Organism: Homo sapiens
Source: Rat Genome Database disease ontology annotations
Evidence codes: IAGP association of genotype and phenotype

Genes annotated directly (2):
- MYH10 (myosin heavy chain 10): IAGP from ClinVar PMID:25741868
- KIF5C (kinesin family member 5C): IAGP from ClinVar PMID:25741868

Disease: jaw-winking syndrome
A cranial nerve disease characterized by unilateral congenital ptosis and rapid exaggerated elevation of the ptotic lid on moving of the lower jaw.
Identifier: DOID:560
Synonyms: abnormal innervation syndrome of eyelid; familial Marcus-Gunn phenomenon; jaw-blinking; jaw-winking; Marcus-Gunn phenomenon; Marcus-Gunn syndrome
Parent terms: is a ptosis; is a congenital heart disease; is a cranial nerve disease; is a Jaw Abnormalities; is a Abnormal Reflexes
